Gene set: Choroidal And/Or Chorioretinal Disorder
Species: Homo sapiens
Database: Harmonizome dataset DisGeNET Gene-Disease Associations
Link: https://www.disgenet.org/browser/0/1/0/C0339383
Set type: disease
Association: gene-disease associations curated from genetic association studies
Measurement: genetic association by data aggregation from genome-wide association and other genetic association studies

Genes (9):
CHM, FZD4, HADHA, KIF11, MAP2K7, NDP, NR3C2, PLK4, TUBGCP4
